proximal/distal pattern formation
Xenopus laevis, Gene Ontology annotations

The regionalization process in which specific areas of cell differentiation are determined along a proximal/distal axis. The proximal/distal axis is defined by a line that runs from main body (proximal end) of an organism outward (distal end).

Identifier: GO:0009954
Parent terms: is a regionalization
Child terms with annotated genes: proximal/distal pattern formation involved in nephron development (6)
Aspect: biological process
Evidence codes: IEA electronic annotation; IMP mutant phenotype; ISS sequence or structural similarity

Genes annotated directly (6):
- irx1.L (iroquois homeobox 1 L homeolog): acts upstream of or within, IMP PMID:19268445; IEA
- irx1.S (iroquois homeobox 1 S homeolog): acts upstream of or within, ISS; IEA
- irx2.L (iroquois homeobox 2 L homeolog): acts upstream of or within, IMP PMID:19268445; IEA
- irx3.L (iroquois homeobox 3 L homeolog): acts upstream of or within, IMP PMID:19268445; IEA
- irx4.L (iroquois homeobox 4 L homeolog): acts upstream of or within, IMP PMID:19268445; IEA
- irx5.L (iroquois homeobox 5 L homeolog): acts upstream of or within, IMP PMID:19268445; IEA

Genes annotated directly: acts upstream of or within, IEA (6):
irx2.S, irx4.S, mkx.L, irx5.S, irx3.S, mkx.S

Further genes annotated to more specific terms (3):
- hey1.S (hes related family bHLH transcription factor with YRPW motif 1 S homeolog)
- mecom.S (MDS1 and EVI1 complex locus S homeolog)
- wt1.S (WT1 transcription factor S homeolog)
